# Wipf1

Organism: Mus musculus
Source: miEAA, miRTarBase mature

microRNAs (2):
mmu-miR-340-5p, mmu-miR-9-5p
